microRNA set: GO0031090 organelle membrane
Species: Homo sapiens
Database: miEAA, miRWalk GO mature

microRNAs (13):
hsa-miR-204-5p, hsa-miR-301a-3p, hsa-miR-423-5p, hsa-miR-26b-5p, hsa-miR-30c-1-3p, hsa-miR-215-5p, hsa-miR-96-5p, hsa-miR-192-5p, hsa-miR-32-5p, hsa-miR-331-3p, hsa-miR-30a-5p, hsa-miR-1260b, hsa-miR-335-5p
